Structure: adult pacemaker neuron
Species: Drosophila melanogaster
Database: Alliance of Genome Resources curated wild-type expression
Description: Pacemaker neuron that is part of the adult nervous system.
Identifier: FBbt:00100163
Synonyms: adult clock neuron
Parent terms: is a pacemaker neuron; is a adult neuron
Child terms with annotated genes: adult DN period neuron (32); LN period neuron (53); adult LP neuron (8); adult evening cell (26)

Genes expressed here (12):
- Bx (Beadex): (adult stage, in situ reporter) PMID:15550987
- Pdfr (Pigment-dispersing factor receptor): (adult stage, in situ reporter)
- Dh31-R (Diuretic hormone 31 Receptor): (adult stage, in situ reporter) PMID:25455031
- vri (vrille): (adult stage, immunohistochemistry) PMID:21145008
- per (period): (adult stage, immunohistochemistry) PMID:31687836; (adult stage, in situ reporter) PMID:18241855
- cry (cryptochrome): (adult stage, immunohistochemistry) PMID:18399544
- Clk (Clock): (adult stage, in situ reporter) PMID:25455031
- Pdf (Pigment-dispersing factor): (adult stage, in situ reporter) PMID:25455031; (adult stage, immunohistochemistry) PMID:18399544
- Mef2 (Myocyte enhancer factor 2): (adult stage, immunohistochemistry) PMID:20427646
- FMRFa (FMRFamide): (adult stage, in situ reporter) PMID:18241855
- Rh7 (Rhodopsin 7): (adult stage, immunohistochemistry) PMID:28489826
- tim (timeless): (adult stage, in situ reporter) PMID:20427646; (adult stage, immunohistochemistry) PMID:18399544

Further genes annotated to more specific terms (54):
- Rdl (Resistant to dieldrin)
- Pdp1 (PAR-domain protein 1)
- dimm (dimmed)
- Srrm1 (Serine-arginine repetitive matrix 1)
- VGlut (Vesicular glutamate transporter)
- Shaw (Shaker cognate w)
- Gfrl (Glial cell line-derived neurotrophic family receptor-like)
- aus (argus)
- AstC (Allatostatin C)
- CG13248 (uncharacterized protein)
- HisCl1 (Histamine-gated chloride channel subunit 1)
- dysc (dyschronic)
- mael (maelstrom)
- Slob (Slowpoke binding protein)
- for (foraging)
- ChAT (Choline acetyltransferase)
- Nlg4 (Neuroligin 4)
- CNMa (CNMamide)
- dco (discs overgrown)
- Wdr82 (WD repeat domain 82)
- Tdc2 (Tyrosine decarboxylase 2)
- nAChRalpha5 (nicotinic Acetylcholine Receptor alpha5)
- TfAP-2 (Transcription factor AP-2)
- ITP (Ion transport peptide)
- CG1275 (uncharacterized protein)
- nemy (no extended memory)
- upd1 (unpaired 1)
- l(2)Mai179
- NPF (neuropeptide F)
- oc (ocelliless)
- CkIIalpha (casein kinase IIalpha)
- wake (wide awake)
- Nplp1 (Neuropeptide-like precursor 1)
- Dh31 (Diuretic hormone 31)
- qsm (quasimodo)
- dsx (doublesex)
- TrpA1 (Transient receptor potential cation channel A1)
- Atx2 (Ataxin-2)
- cu (curled)
- Pura (Puratrophin-1-like)
- cwo (clockwork orange)
- slgA (sluggish A)
- Hr51 (Hormone receptor 51)
- AstA (Allatostatin A)
- Dad (Daughters against dpp)
- sNPF (short neuropeptide F precursor)
- gl (glass)
- CCHa1-R (CCHamide-1 receptor)
- Phm (Peptidylglycine-alpha-hydroxylating monooxygenase)
- crc (cryptocephal)
- nmo (nemo)
- CCHa1 (CCHamide-1)
- cyc (cycle)
- CG7785 (uncharacterized protein)
